# hydrogen peroxide catabolic process

Organism: Gallus gallus
Source: Gene Ontology annotations
Aspect: biological process
Evidence codes: IBA biological aspect of ancestor; IEA electronic annotation

The chemical reactions and pathways resulting in the breakdown of hydrogen peroxide (H2O2).

Genes annotated directly (6):
- APOA4 (apolipoprotein A4): involved in, IEA
- CAT (catalase): involved in, IEA; IBA
- GPX1 (glutathione peroxidase 1): involved in, IBA; IEA
- PRDX1 (peroxiredoxin 1): involved in, IBA
- PRDX3 (peroxiredoxin 3): involved in, IBA
- PXDN (peroxidasin): involved in, IEA

Identifier: GO:0042744
Synonyms: H2O2 catabolic process; hydrogen peroxide breakdown; hydrogen peroxide catabolism; hydrogen peroxide degradation
Parent terms: is a catabolic process; is a hydrogen peroxide metabolic process
